Organism: Homo sapiens
Source: Probes & Drugs

Targets (8):
- SLCO2A1 (solute carrier organic anion transporter family member 2A1): biochemical pActivity 5.87
- PTGER1 (prostaglandin E receptor 1): biochemical pActivity 5.87
- PTGER4 (prostaglandin E receptor 4): biochemical pActivity 7.36
- PTGIR (prostaglandin I2 receptor): biochemical pActivity 7.77
- PTGER3 (prostaglandin E receptor 3): biochemical pActivity 6.59
- HPGDS (hematopoietic prostaglandin D synthase): biochemical pActivity 5.87
- PTGER2 (prostaglandin E receptor 2): biochemical pActivity 5.87
- PTGFR (prostaglandin F receptor): biochemical pActivity 5.87

Compound: CICAPROST
